Organism: Bos taurus
Source: Gene Ontology annotations
Aspect: molecular function
Evidence codes: IEA electronic annotation

Genes annotated directly: enables, IEA (4):
- PTGER4
- PTGER3
- PTGFR
- PTGER1

Further genes annotated to more specific terms (5):
HPGD, PTGDR, PTGDR2, PTGER2, PTGIR

GO term: prostaglandin receptor activity
Combining with a prostaglandin (PG) to initiate a change in cell activity.
Identifier: GO:0004955
Parent terms: is a prostanoid receptor activity
Child terms with annotated genes: prostaglandin J receptor activity (1); prostaglandin D receptor activity (2); prostaglandin E receptor activity (5); prostaglandin F receptor activity (2); prostacyclin receptor activity (1)
